Gene list: COL4A2
Species: Homo sapiens
Database: Harmonizome dataset Pathway Commons Protein-Protein Interactions
Description: collagen, type IV, alpha 2. This gene encodes one of the six subunits of type IV collagen, the major structural component of basement membranes. The C-terminal portion of the protein, known as canstatin, is an inhibitor of angiogenesis and tumor growth. Like the other members of the type IV collagen gene family, this gene is organized in a head-to-head conformation with another type IV collagen gene so that each gene pair shares a common promoter. [provided by RefSeq, Jul 2008] (NCBI Entrez Gene Database, 1284)
Link: http://www.ncbi.nlm.nih.gov/gene/1284
Set type: interacting protein
Association: protein-protein associations from low-throughput or high-throughput protein-protein interaction data
Measurement: association by data aggregation

Genes (40):
- ANTXR2 (ANTXR cell adhesion molecule 2)
- ANXA7 (annexin A7)
- APP (amyloid beta precursor protein)
- ATF7IP (activating transcription factor 7 interacting protein)
- BGN (biglycan)
- BMP3 (bone morphogenetic protein 3)
- CD36 (CD36 molecule (CD36 blood group))
- CD93 (CD93 molecule)
- COL2A1 (collagen type II alpha 1 chain)
- COL4A1 (collagen type IV alpha 1 chain)
- COL6A1 (collagen type VI alpha 1 chain)
- COLGALT1 (collagen beta(1-O)galactosyltransferase 1)
- COLGALT2 (collagen beta(1-O)galactosyltransferase 2)
- CRTAP (cartilage associated protein)
- CSNK2B (casein kinase 2 beta)
- DAZAP2 (DAZ associated protein 2)
- FBLN2 (fibulin 2)
- FBXO6 (F-box protein 6)
- FN1 (fibronectin 1)
- FYN (FYN proto-oncogene, Src family tyrosine kinase)
- HABP2 (hyaluronan binding protein 2)
- KLK6 (kallikrein related peptidase 6)
- MATN2 (matrilin 2)
- MMP9 (matrix metallopeptidase 9)
- OSM (oncostatin M)
- P3H1 (prolyl 3-hydroxylase 1)
- P3H2 (prolyl 3-hydroxylase 2)
- P3H3 (prolyl 3-hydroxylase 3)
- PLOD1 (procollagen-lysine,2-oxoglutarate 5-dioxygenase 1)
- PLOD2 (procollagen-lysine,2-oxoglutarate 5-dioxygenase 2)
- PLOD3 (procollagen-lysine,2-oxoglutarate 5-dioxygenase 3)
- PPIB (peptidylprolyl isomerase B)
- SAA1 (serum amyloid A1)
- SERPINE2 (serpin family E member 2)
- SKIL (SKI like proto-oncogene)
- SMN2 (survival of motor neuron 2, centromeric)
- TENT5A (terminal nucleotidyltransferase 5A)
- TGFBI (transforming growth factor beta induced)
- TK1 (thymidine kinase 1)
- VHL (von Hippel-Lindau tumor suppressor)
